GO term: coenzyme A binding
Species: Macaca mulatta
Database: Gene Ontology annotations
Description: Binding to coenzyme A, 3'-phosphoadenosine-(5')diphospho(4')pantatheine, an acyl carrier in many acylation and acyl-transfer reactions in which the intermediate is a thiol ester.
Identifier: GO:0120225
Synonyms: CoA binding
Parent terms: is a anion binding; is a nucleoside phosphate binding; is a heterocyclic compound binding; is a sulfur compound binding
Aspect: molecular function
Evidence codes: IEA electronic annotation

Genes annotated directly (1):
- HMGCR (3-hydroxy-3-methylglutaryl-CoA reductase): enables, IEA
